ZNF528 (zinc finger protein 528)
Homo sapiens, ChEA3 tissue library, upper GI

Content: genes co-expressed with the factor in samples of this tissue

Co-expressed genes (300):
RPL9P18, CMTM2, KNOP1P4, ZPR1P1, RP11-241F15.7, RP11-1281K21.1, AC073069.2, RP11-820I16.2, PABPC1P7, DNAJC19P1, CHORDC2P, PABPC1P8, PAPOLB, FMO6P, SEC14L1P1, ARHGEF7, DOCK10, HMGB1P21, BOLA2B, PTMAP1, RPL21P132, DLX1, TBX21, PTCH1, RPS4XP8,
RP11-75L1.2, KLRC1, SULT4A1, AL121578.7, CNTNAP2, CRTC1, RP11-1415C14.4, TM6SF2, FTLP3, SLC9A7, CACNA2D1, PAFAH1B1, CCDC61, CNTNAP3, RP13-395E19.4, RP11-329N22.2, COX11, GABRR3, PTPRG, CTTNBP2, HIF3A, ERMN, ASCL1, CALCB, TMEM178A,
TMEM160, RIMS1, LCORL, MACIR, FAM221B, RP1-181J22.1, BUB3, RPL21P43, ARL9, MARK2P4, PRIMA1, CHRNB3, ZNF697, SOX4, TRDMT1, IDH2, INPP5J, BRAFP1, TCF4, RP11-568J23.1, NOL4L, INA, PKHD1, PSMB6, PDE4B,
CHRNA1, TUBA1A, ST3GAL3, HMGN1P10, PHOX2B, JARID2, LRRC9, RYR2, EEF1DP3, NELL2, CDK20, COL11A2, IARS2P1, TMTC4, CKS1BP7, PDPK1, FGF13, RFX7, SRSF10P1, RP3-384D21.2, RNF150, ABRA, SPMIP11, GAL3ST3, ZMIZ1,
FIBP, HOXB3, CLASP2, SIAH1, YEATS2, SEPTIN1, PPEF1, RAMP1, MYEF2, BRPF3, NACAD, RIMBP3B, CHRNA5, FBXO41, GPRIN2, MACROD2, CILK1, FAM20C, CDH19, CICP27, RP11-848G14.5, SPOCK3, SEPTIN6, TLX3, CLP1,
ACSM6, EGFLAM, SLIRP-OT1, CPLX2, RP11-114H23.3, ZNF711, HMGB1P31, PKIA, ZNF92, BICDL1, ANTKMT, SHISA4, FAIM2, BEX1, SOBP, ST8SIA3, RP13-198D9.4, NCOA2, SC5D, MPZ, BLVRA, ANK2, CD81, ZNF195, ZNF652,
PTPN5, RP11-429P3.2, HDAC9, DPYSL2, KLHL13, FUT8, SRPK3, GP5, PDE7A, ENO2, METTL23, SPX, MTCYBP3, PCDH19, PCNP, PABPC1L, RP11-261B23.2, RP11-691N7.6, TMC3, SHBG, RND2, OLFM2, CHRFAM7A, RP1-190J20.2, VSTM2L,
TNFRSF10C, AC005014.5, RP11-366M4.11, JAKMIP2, RP11-409K15.1, C2orf80, RPS4XP1, ZCCHC10, ADAM5, CELA2B, RP11-231N9.1, ZNF76, ANKRD29, GDPD5, MECP2, ACVR2A, ANKIB1, CDH6, HELZ, SUGT1P2, CPNE5, BMS1P12, PTMA, RBL1, PPIAP6,
ARID1B, OPTN, AC073109.2, PXDN, CLASP1, TMEM179B, TSPAN7, ARMC12, ZNF618, RP11-640N20.8, TRBV7-1, RP11-690D19.1, NF1, RP1-228P16.7, RANBP17, ZNF608, SPAST, ADCYAP1, RPL10L, SLC5A12, PYM1, AC010150.1, TMEM260, ZNF501, TRAF5,
LMBR1L, TSPOAP1, ZNF433, RUSC1, CDK5RAP3, BACH2, HEATR5A, ATXN7L3B, ARID5B, PPP1R2P4, SLC4A1APP2, MYNN, PHOX2A, FMN2, RP11-467J12.3, PAIP1P1, TBCC, RLBP1, SBF2, RP11-163E9.1, CPA6, BRWD1, DNM1P34, SH3GL2, RP11-326C3.16,
RB1CC1, PHF3, CTD-2213F21.1, RPL7AP65, AASDHPPT, RASAL3, RPL9P25, RTP4, RP11-158M2.6, CTSO, ZSWIM5P2, RTN3, DYNC1I2, UXS1, SRRM3, ST13P21, CTD-2073O6.1, VN1R80P, SPTSSA, ANK3, MLYCD, AGAP7P, NUDT11, NUDCD3, IL3RA,
DENND6A, SLC30A10, TDRKH, CADM1, SLC36A4, ADGRA3, THUMPD1, LRRTM4, SCN9A, IRF5, BLACE, PIP4K2B, ZNF345, MARK3, RP11-578F21.1, SERINC1, RP11-841C19.1, GAPDHP44, TMCC1, ZNF286A, TRAPPC14, RIMBP3, RPL23AP52, RP11-701I24.1, RAC1P4
